# mRNA binding

Organism: Candida dubliniensis CD36
Source: Gene Ontology annotations
Aspect: molecular function
Evidence codes: IEA electronic annotation

Binding to messenger RNA (mRNA), an intermediate molecule between DNA and protein. mRNA includes UTR and coding sequences, but does not contain introns.

Genes annotated directly: enables, IEA (6):
CD36_02650, CD36_20330, CD36_52890, CD36_62990, CD36_70460, NOP1

Further genes annotated to more specific terms (132):
- CD36_43080 (uncharacterized protein)
- CD36_63610 (uncharacterized protein)
- tA(AGC)1
- tA(AGC)2
- tA(AGC)3
- tA(AGC)4
- tA(AGC)5
- tA(AGC)6
- tA(UGC)1
- tA(UGC)2
- tC(GCA)1
- tC(GCA)2
- tD(GUC)1
- tD(GUC)2
- tD(GUC)3
- tD(GUC)4
- tD(GUC)5
- tD(GUC)6
- tE(CUC)1
- tE(UUC)1
- tE(UUC)2
- tE(UUC)3
- tE(UUC)4
- tE(UUC)5
- tE(UUC)6
- tE(UUC)7
- tF(GAA)1
- tF(GAA)2
- tF(GAA)3
- tF(GAA)4
- tF(GAA)5
- tG(CCC)1
- tG(GCC)1
- tG(GCC)2
- tG(GCC)3
- tG(GCC)4
- tG(GCC)5
- tG(GCC)6
- tG(UCC)1
- tG(UCC)2
- tH(GUG)1
- tH(GUG)2
- tH(GUG)3
- tI(AAU)1
- tI(AAU)2
- tI(AAU)3
- tI(AAU)4
- tI(AAU)5
- tI(AAU)6
- tI(UAU)1
- tK(CUU)1
- tK(CUU)2
- tK(CUU)3
- tK(UUU)1
- tK(UUU)2
- tK(UUU)3
- tK(UUU)4
- tK(UUU)5
- tL(AAG)1
- tL(AAG)2
- tL(CAA)1
- tL(CAA)2
- tL(CAA)3
- tL(CAA)4
- tL(CAA)5
- tL(UAA)1
- tL(UAA)2
- tL(UAA)3
- tL(UAA)4
- tL(UAA)5
- tM(CAU)1
- tM(CAU)2
- tM(CAU)3
- tM(CAU)4
- tN(GUU)1
- tN(GUU)2
- tN(GUU)3
- tN(GUU)4
- tP(AGG)1
- tP(UGG)1
- tP(UGG)2
- tP(UGG)3
- tP(UGG)4
- tP(UGG)5
- tQ(CUG)1
- tQ(UUG)1
- tQ(UUG)2
- tQ(UUG)3
- tQ(UUG)4
- tR(ACG)1
- tR(ACG)2
- tR(CCG)1
- tR(CCU)1
- tR(UCU)1
- tR(UCU)2
- tR(UCU)3
- tR(UCU)4
- tR(UCU)5
- tS(AGA)1
- tS(AGA)2
- tS(AGA)3
- tS(AGA)4
- tS(CAG)1
- tS(CGA)1
- tS(GCU)1
- tS(UGA)1
- tS(UGA)2
- tS(UGA)3
- tT(AGU)1
- tT(AGU)2
- tT(AGU)3
- tT(AGU)4
- tT(AGU)5
- tT(CGU)1
- tT(UGU)1
- tT(UGU)2
- tV(AAC)1
- tV(AAC)2
- tV(AAC)3
- tV(AAC)4
- tV(AAC)5
- tV(AAC)6
- tV(AAC)7
- tV(AAC)8
- tV(CAC)1
- tV(UAC)1
- tW(CCA)1
- tW(CCA)2
- tY(GUA)1
- tY(GUA)2
- tY(GUA)3
- tY(GUA)4

Identifier: GO:0003729
Parent terms: is a RNA binding
Child terms with annotated genes: mRNA 3'-UTR binding (2); triplet codon-amino acid adaptor activity (130)
